Organism: Gallus gallus
Source: Gene Ontology annotations
Aspect: molecular function
Evidence codes: IDA direct assay

Genes annotated directly (1):
- GLDC: enables, IDA PMID:1993704; IDA PMID:7440562

GO term: glycine dehydrogenase (NAD+) activity
Catalysis of the reaction: glycine + NAD+ + H2O = glyoxylate + NH4+ + NADH + H+.
Identifier: GO:0047960
Parent terms: is a amino-acid dehydrogenase [NAD(P)+] activity
